# mmu-miR-16-5p (part 2 of 2)

Organism: Mus musculus
Source: DIANA-TarBase v9

Targets supported by HITS-CLIP, continued:
Rpap2, Trmt2b, Zfp326, Neto2, Krt16, Gzmb, Parva, Cdk5r1, Fadd, Rhot1, Stx8, Orc5, Phax, Nfia, Shoc2, Chmp2b, Smim30, Gpsm2, Tlr7, Polk, Nfkb1, Scml4, Cinp, Klhl6, Gnpda2,
Nkiras1, Gins1, Txlnb, Cpsf2, Zfp142, Prmt1, Tshz1, Ppif, Sec16b, Syt3, Ormdl2, Tmx1, Nme7, Adam9, Slamf1, Taok1, Pzp2, Naf1, Cfap97, Snx27, Prep, Plaa, Reep1, Smim19, Ripk4,
Eme2, Mex3c, Nxt2, Twf2, Kantr, Tom1l2, Dgat2, Arnt2, Nectin1, Ldlrap1, Exo5, Bet1, Trim25, Mrpl43, Rnf144b, Skap1, Cspp1, Ddit4, Parp16, Map1b, Napa, Cd63, Myom1, Ctdspl2, Pot1a,
Pym1, Adcy6, Mdfic, Rnf149, Bmp2k, Mga, Tonsl, Colq, Hivep3, Bicd1, Cnot7, Rnd3, Cnpy3, Sema6d, Golgb1, Cd38, Nsmce2, Srsf6, Txk, P4ha1, Lfng, Nelfa, Gfi1, Tia1, Ackr5,
Foxo1, Camsap2, Mtpap, Mtmr10, Cdkal1, Erp44, Gpt2, Arhgef2, Dedd, Mrps18b, Mtx1, Rab27a, Bag6, Cdk17, Atg9a, Ttc32, Abca3, Sik3, Usp10, Stra6l, Agtrap, Ankrd12, Ppfibp1, Mier2, Siglec1,
Kdm5d, Pdia6, Prkaca, Aqp1, Wdr82, Rnf123, Ddost, Tob2, Calb1, Bub1b, Ptprd, Ube3c, Sh3gl1, Cd84, Xylt1, Spata2l, Dnajb14, Rab14, Txndc17, Cdc42ep2, Sft2d3, Slc22a5, Glmp, Timm10b, Stil,
Tor4a, Clu, Tlr1, Ccl2, Taf4, Agbl5, Ugt3a1, Armcx2, Pja2, Clec4n, Ankrd49, Usp45, Ascl2, Spag5, Popdc2, Dnajb11, Tpm1, Edem3, Nebl, Reps2, Sgms1, Kif20a, Zfp644, Ypel2, Slc39a14,
Tmem25, Nup50, Ptprs, Map3k5, Tmem131l, Atad5, Slc37a1, Ddx39a, A1cf, Mthfr, Plg, Rassf3, Npc1, Klc1, Dnmt3a, Cstf2, Prkcq, Tbcd, Rab39a, B9d2, Bap1, Cntn1, Pecam1, Srbd1, Tnks,
Zfp850, Lsm11, Mkks, Zfp608, Srd5a1, Fmnl1, Fry, Cep43, Oplah, Ciao2a, Fermt2, Nudt4, Snx25, Hdgfl3, Ttc21b, Gata4, Szt2, Hsbp1, Mrps7, Inpp5a, Ccpg1, Sfswap, Polr3f, Naa40, Tmem70,
Zfyve1, Gapvd1, Rnf145, Klf9, Phactr4, Hdac7, Gca, Aff1, Ip6k2, Plpp2, Gprc5c, Ptma, Madd, Rnf216, Zfp715, Habp4, Sin3a, Ficd, Rabgap1, Dolpp1, Sgk1, Hnrnpul2, Flot2, Ttc7b, Adck5,
Pip5k1b, Rhobtb2, Itih4, Ipo9, Tmtc2, Olfm1, Kdm1a, Lrfn5, Lcat, Sdcbp2, Ehmt2, Zdhhc15, Nfatc2, Lpin1, Rab8b, Zbtb9, Ammecr1l, Nmd3, Ptbp1, Clmn, Cd9, Crebrf, Tmco6, Mafg, Ckap5,
Cog3, Naa12, Bcl9, Slc25a23, Mup1, Negr1, Samd8, Anapc10, Col1a2, Tmem176a, Ripk1, Poc1a, Sik1, Capn10, Edem2, Dek, Armcx4, Cenpq, Aspm, Rbm33, Nptn, Gpr155, Nemp1, Akna, Pi4k2b,
Nckap1, Amz2, Clec4f, Xrn1, Otud6b, Scamp2, Acox3, Dhcr7, Mknk1, Brms1l, Ankra2, Mad1l1, Psmd14, Acsl3, Zfp46, Cep15, Klhl20, Slc17a5, Armcx1, Zmiz2, Cox18, Usp48, Stk25, Mosmo, Xk,
Ctdsp2, Mboat2, Sipa1l1, Tmem59, Tfrc, H2-Q10, Ffar2, Sap30l, Vamp4, Zranb3, Col18a1, Jade2, Ccnd3, Slc66a3, Cdkn2aip, Slc9a8, Usp16, BC004004, Rubcnl, Rbm17, Stag2, Trip13, Gtf2i, Plagl1, Tomm70a,
Oxnad1, Slc4a7, Gls, Casp2, Thada, Tmprss6, Tcirg1, Kif13b, Appl1, Far1, Abhd14b, Cttnbp2, Ugt2b36, Morc3, Zpbp, Trpm4, Atp6v0a2, Tuba4a, Zbtb1, Rap1b, Rab9b, Nipbl, Cdk2ap2, Mapk1, Insr,
Ebpl, Lgals9, Usp13, Polg, Pakap, Iqsec1, Prlr, Tmem64, Pcgf3, Sirpa, Ptprj, Msi2, Fam185a, Galnt1, Vps37c, Stradb, Rnf44, Bag5, Tmem127, Sumf2, Il4ra, Mcph1, Zfp91, Brf2, Ncoa5,
Xpo5, Usp4, Tbl1xr1, Pdp2, Pln, Nol4l, Tspan11, Cript, Zfp839, Tmem106b, Pnrc1, Tmpo, Mtdh, Rilpl2, Clec14a, Tmbim4, Rexo2, Prkag2, Kcmf1, Cdip1, Rac1, Smad3, Pcyox1, Rundc1, Anapc7,
Plk3, Npm1, Stat5b, Sptbn2, Hnrnpab, Marf1, Pex16, Cnot9, Pdp1, Ggta1, Klhl26, Ncln, Kif4, Tpm2, Golga2, Maged1, Got2, St8sia1, Dhx38, Fam78a, Tmod2, Map9, Snx5, Tada1, Ttc23,
Arid5a, Myo1c, Nsun2, Txnrd1, Psmd1, Ythdf2, Kremen2, Kcnd2, Phf8, Cmc4, Tmem248, Hint2, Cd302, Mllt11, Ociad1, Gpcpd1, Ociad2, Otud1, Ifi47, Cul4a, Rad51, Cep290, Adipor2, Ptchd1, Calu,
Socs7, Entrep3, Mkrn2, Myorg, Spcs3, Nrp2, Tmem230, Cdc7, Iars2, Taco1, Cntrob, Lonrf2, Fli1, Exosc10, Orc4, F2rl2, Cd36, Emc10, Aagab, Slc30a1, Eif5a2, Fxyd5, Cep68, Ddx56, Pals1,
Mapk14, Atxn1, Krt222, Selenop, Zc3h4, Akap13, Fam174a, Arhgef10l, Zfhx3, Xpo7, Tmc7, Cflar, Slc20a1, Isy1, Mpzl1, Ufc1, Tcf12, Slain2, Krt18, Ttbk2, Rab1a, Aff2, Inf2, Slc16a2, Asap1,
Bace1, Actr1a, Mef2a, Bltp3b, Lin7c, Rab11fip5, Sirt1, Ncoa3, Guf1, Zdhhc2, H2-D1, Gpx4, Tns1, Vapb, Adcy9, Pafah1b2, Kctd10, Wbp4, Ptprb, Sh2b1, App, Sirt7, Il6st, Tcf7, Pex3,
Garem1, Tcp11l2, Tcaf1, Xxylt1, Nfkb2, Pdk4, Slbp, Snx12, Mypn, Cdon, Slc4a10, Adrb2, Grk6, Tpm3, Cavin2, Tpm4, Cdh2, Rrp12, Aspdh, Wwtr1, Uck2, Hikeshi, Wdr89, Dnajc11, Pcf11,
Gm10337, Ugt2b5, Rnasel, Kifbp, Usp8, Plxnb2, Csk, Acadvl, Sirpb1c, Pim2, Ccp110, Fam117b, Tmem243, Fgfr3, Gramd4, Proc, Srrm1, Fbxo32, Uba3, Hrct1, Ido2, Prickle3, Avl9, Sec23b, Tbcel,
Abi2, Ppp1r10, Lrrcc1, Lsm14a, Glul, Tbx20, Gpld1, Fn1, Wwp1, Pcbp2, St8sia6, Sh2b3, Ilf3, Map2k2, Cox11, Rab2b, Map1lc3b, Uqcrfs1, Psmb4, Hspa4l, Rad23b, Mlxip, Cuta, Skp1, Cdc42ep1,
Maml1, Smarcad1, Kmt2a, Wfs1, Ror1, Agt, Greb1l, Glce, Zcchc10, Ifitm6, Ythdf1, 1600012H06Rik, Sez6, Slu7, Pias2, Fbxo30, Nsd3, Paxbp1, Prrc1, D430041D05Rik, Cd53, Smad9, Arglu1, Plekha1, Aox3,
Glyctk, Coro1c, Asb15, Capn8, Rlf, Tg, Ankle2, Agmo, Mxi1, Ubald1, Kdm5a, Mgam, Hibadh, Mmut, Eif4ebp3, Dnajc5, Creb3l3, Utp20, Ubl3, Mup6, F8a, Rundc3b, Numb, Dcaf6, Dut,
Unc80, Pgap1, Mnat1, Lime1, Prdm1, Rgs19, Ppp2r3a, Rnf2, Gjb1, Sox6, Rab33b, Gabrb3, Mettl8, Atp7a, Map3k11, Slc35c1, Rad51d, Cyp2a12, Riox1, Ogfrl1, Etf1, Fmn1, Ms4a4b, Gnptab, Ppip5k2,
Bmpr1a, Cyth3, Ints6l, Ubqln1, Smtnl2, Patj, Usp36, Brip1, Qki, Nop53, Hic1, Vkorc1, Smg5, Senp3, Appbp2, Gna12, Tfdp2, C4b, Slc27a1, Ppp2r1a, Rangap1, H2-DMa, Bard1, Irf2bp2, Ubr1,
Cd27, Entr1, Stk39, Sec24b, Obi1, Txndc12, Atg14, Tie1, Slc35g1, Faim2, Clip1, Tmem39a, Rae1, Slc36a1, Prpsap1, Cdh5, Rbm39, Cat, Adcyap1r1, Bag3, Hnrnpa2b1, Arhgap6, Ap5b1, Lat2, Hrh2,
Fbxo11, Mapk6, C3, Casq2, Prkaa2, Laptm5, Ppp2cb, Ints5, Zfp668, Rif1, Gtf2b, Nt5c3, Eif3g, Ddx60, Nsg2, Spty2d1, Hipk1, Ackr3, Maz, Baz2b, Prdx3, Tinf2, Ddx3y, Slc35e1, Pik3ip1,
Slc25a24, Cd276, H4c12, Slc1a2, Acacb, Nol6, Zfp518b, Apba1, Pprc1, Cep350, Pttg1ip, Psmb8, Plcg2, Atp11a, Nudt3, Lpp, Zfp467, Slc22a23, Pi4k2a, Osbpl1a, Kif21b, Taf1, Mboat7, Pafah1b1, Nxf1,
Phf23, Klf7, Ide, Tarbp1, Cog2, Atp10a, Rimoc1, Ppard, Slc9d1, Atg2a, Lcp1, Ube2m, Sri, Glmn, Atp2b4, Chmp1b2, Ttc17, Pea15a, Trps1, Lrch4, Wdsub1, Hgf, Depdc1b, Rnf220, Nsmaf,
Wdr59, Gstm5, Cnp, Pcdh1, Anxa2, Sft2d1rt, Cc2d1a, G6pdx, Trim65, Tns3, Tecpr1, Fastkd5, Homer1, Mon1a, Mark3, Hsph1, Cip2a, Itga6, Hp1bp3, Prkdc, Pef1, Pms2, Prelid3b, Ferry3, Trim6,
Slc6a1, Cenph, Mat2b, Ncan, Nup107, Uxs1, Dnpep, Scyl2, Lbr, Ptgs1, Mmp17, Txndc15, Lgmn, Il12rb2, Fam124a, Ikzf1, Gstm2, Rnf40, Armh3, Vps11, Atp2a3, Cdk12, Rere, Supt20, Zdhhc7,
Cep170b, Dip2a, Fundc2, Sik2, Col15a1, Fdxr, Rasgrp1, Jag2, Taf10, Larp4b, Aasdhppt, Nherf1, Nckap5l, Arl6ip4, Atxn7, Ttpa, Nmi, Cpne3, Il2ra, Trmt6, Cpsf6, Phlpp1, Itm2b, Lrtm1, Acbd5,
Thoc5, Susd6, Nup62, Atp6v0b, Pdhx, Casd1, Cbs, Prdm2, Faf1, Gnpda1, Iffo2, Plpp6, Prkar1a, Pycr3, Litaf, Skic3, Itih5, Dgke, Bcl7b, Gm42715, Hmox1, Cxcr5, Gas6, P2ry12, Utp3,
Wdr73, Cyb5a, Nsd2, Gyg1, G3bp2, Mettl3, Ogfod1, Clcn6, Dlat, Mup14, Eif5b, Gpn2, Plod1, Lhfpl6, Ppp1r21, Fam193b, Nfya, Slc17a6, Anxa7, Helb, Dact1, Slc13a3, Vps26b, Ankrd33b, Bin1,
Srrm4, Septin7, Ube2g1, Hint3, Usp2, Pus1, Cdkl5, Tmem14c, Acad8, Ccnjl, Pmpcb, Fam3c, Cystm1, C1qtnf1, Snip1, Eif2s3y, Pyurf, Hcfc2, Tomm34, Reep3, Ppp1r9a, Gpsm1, Ubap2, Dusp7, Slc27a5,
Amotl2, Slc25a13, Wasl, Dsg2, Mesd, Sf3b6, Supt16, Nkiras2, Cd83, Mta2, Fyn, Ttyh1, Wipf2, Klhl24, Cdca4, Fam131a, Itk, Ripk3, Dock8, Ccdc146, Fos, Rps6kc1, 2410002F23Rik, Mreg, Nfkbie,
Stard4, Cd72, Efna5, Masp1, Scn4a, Tpd52, Cdc42ep5, Ggact, Map3k20, Pank1, Hnf4a, Ccdc127, Ngly1, Tigd2, Dna2, Msto1, Rin2, Slc37a2, Il15ra, Haao, Gimap6, Zmiz1, Atp6v1b2, Adk, Map4k2,
Ints7, Oit3, Copg2, Plxnb1, Gm57857, Pikfyve, Smap1, Bcr, Rbm47, Cab39l, Irgm1, Sae1, Mrps14, Ppp2r5c, Acox2, Hsd17b11, Plekhh1, Cul5, Vps35l, Tbc1d9b, Parp4, Tgoln1, Tcerg1, Zfta, Adam1a,
Nyap2, Lsamp, Zer1, Sacm1l, Rpl15, Cert1, Olfml3, Slc29a1, Tmx3, Irak4, Pum1, Virma, Fam25a, Efhd2, Anxa11, Dsc2, Itpr1, Amot, Cops4, Gsap, Copg1, Ahnak, Med23, Tmed8, Rcsd1,
Pstk, Tulp4, Nckap1l, Lamtor4, Pcnx4, Orai1, Hnrnpl, Itsn2, Clk4, Dock11, G6pc1, Tmem74b, Abcb10, Afg3l1, Cul7, Syt7, Adss1, Prdm4, Icos, Unc45a, Ppp2r5e, BC005537, Ptgr3, Sema4c, Fh1,
Asgr1, Tubgcp5, Ppil3, Zfp407, Psmd6, Gimap9, Mbnl2, Ctnnd1, Slc38a1, Slc35d3, Psmb9, Pcdh7, Vipas39, Zfp418, Cpn1, Kif2a, Ephx2, Plcl2, Psd3, Asb8, Crot, Arhgap45, Gabra1, Ubl5, Arhgap30,
Rmnd5b, Suclg1, Fancd2, Eftud2, Npr2, Spata13, Pxk, Ap1s1, Macir, Rragd, Pcdhga12, Eogt, Tent5a, Nhlrc2, Zfp597, Chd3, Igsf9b, Brd4, Pold2, Plec, Fcho2, Tbc1d13, Dera, Golt1b, Itgal,
Tnfsf9, Arfip2, Fam135a, Chmp6, Zscan26, Lipe, Col4a1, Taok2, C2cd3, Rfx7, Srpra, Ugp2, Mat1a, Emg1, Cyp1a2, Cdc42se1, Serpina1e, Thap11, Uqcrc2, Ptpn12, Ripor2, Tmem60, Nap1l4, Hmgcr, Mindy3,
Rbm18, Tasor, Gimap8, Mtmr9, Chd1l, Pdk1, Pdlim1, Mrpl48, Ap3d1, Hbs1l, Adcy3, Mad2l1bp, Pfkm, Slco2a1, Srrt, Eif2d, Rora, Tmt1b, Rftn1, Mbtd1, Mtx2, Ubn2, Rprd1a, Tax1bp1, Shroom2,
Zrsr2, Pcdhb3, Pomk, Oat, Hao1, Ei24, Pygm, Mtfmt, Rnaseh2b, Sqor, Wdfy3, Dpp9, Timm50, Dalrd3, Cdkn1a, Stat3, Tbk1, Mark4, Zbtb10, Cdc37l1, Ctdp1, Gnb1, Pkn1, Mroh1, Rhob,
Stxbp5, Dennd5b, Cish, Xrcc4, Mrtfb, Bcar3, Aftph, Hpn, Il16, Clec16a, Gse1, Id3, Cept1, Fam20b, Lancl2, Zbtb5, Sh3rf1, Ptgfrn, Cnnm4, Csnk1d, Hmgcs2, Eapp, Ccdc25, Lgalsl, Nab1,
Calcoco1, Impa1, Kdm4c, Rnf24, Dhrs13, Nub1, Hgsnat, St3gal6, Rcl1, Mapkapk3, Cyp4a14, Myo6, Nos3, Tnc, Usp47, Fabp7, Rgma, Ube2k, Tspan14, Slf1, Ogdhl, Mtfp1, Dnajc13, Polr2f, Cmtm4,
Capg, Kank1, Casp1, Ncoa6, Slc26a2, Adgrf5, Ddi2, Fbxl19, Limd2, Ss18l1, 2310022B05Rik, Tbrg4, Etfa, Pgk1, Tbce, Proser1, Ppwd1, S1pr2, Pld3, Mlf2, Hebp1, Cenpf, Tvp23b, Cdk19, Apoe,
Nrn1, Gnb2, Mup10, Borcs6, Oga, Gm49368, Rab8a, Lgals1, Sgk2, Pard6b, Syne3, Ldah, Rassf8, Srsf2, Cnot4, Dock2, Slfn1, Scly, Depdc7, Ube2r2, Ikbip, Ubtf, Irak1, Csrnp1, Art2b,
Naa16, Son, Ttc38, Rab2a, Ptp4a2, Rab35, Atp13a2, Samd4b, Mgarp, Arl15, Taok3, Iqgap1, Zfp410, Slc46a1, Aco2, Gpbp1, Csnk1g1, Apbb1ip, Gamt, Dip2b, Pdilt, Gpr146, Magi3, Gm20605, Gm45799,
Alkbh7, B4galnt1, Uba1, Sdccag8, Acss2, Impa2, Stk24, Pck2, Mup8, Bcor, Swi5, Pcdhac2, Mmrn2, Ccar2, Usp12, Nrbp1, Ndrg4, Rrbp1, Gpm6a, Slc38a9, Zzz3, Sec11a, Abcb1b, Sp2, Mboat1,
Mss51, Srgap2, Acp6, Kctd15, Pik3r1, Chmp2a, Cdh8, Antkmt, Parp14, Mbd3, Brap, Usp25, Mb21d2, Ncor2, Ccnl1, Snrpd3, Siah2, Eif2b3, Galnt11, Sash1, Dctn5, Sumo3, Lgals8, Rcan3, B4galt1,
Tgfa, Invs, Btrc, Slc25a39, Taf9b, E2f4, Lyn, Plekhb2, Vamp3, Dpp4, Dpysl2, Pknox1, Hspd1, Zc3h7a, Mbd6, Zbtb45, Osgin1, H2-T24, Cep152, Rhbdf2, Snx9, Selenoo, Kctd9, Aqp11, Lats2,
Ica1, Nat8f2, Cacnb2, Cpt1a, Avpr1a, Egln3, Zmym3, Mocs2, Mdh2, Flad1, Med13l, Arf5, Crtc3, Mapk8, Tmem11, Ppm1b, Sh3gl3, Gpr107, Cyp4f15, Hook1, Slc25a51, Brd10, Dnajc10, Lonp1, Rab11a,
P4ha2, Rbpj, Dmap1, Uggt1, Haspin, Asb7, Sema6b, H2-Q4, Plscr1, Sqstm1, Rbl1, Trim24, Arrdc4, Kif18a, Nherf2, Ccbe1, Sec14l2, Ilk, AI661453, Rnf217, Hk2, Slc35h1, Ube2o, Gdpgp1, Zfp609,
Smyd2, Stx11, Sap130, Scaf11, Lzts1, Map4k3, Rac2, Marveld2, Phf12, Apln, Fbxl3, Csnk2b, Zbtb7a, Ythdf3, Atp6v1d, Mtarc1, Srr, Slc30a5, Zfp760, Akirin2, Cald1, Myh9, Pla2g12a, Srp68, Abcb9,
Tmem223, Zfp831, Slco1b2, Pcp4l1, Masp2, Fkbp1a, Nup93, Mrps12, Lpar6, Tnfrsf4, Hspa8, Rsl1d1, Smim15, Irf5, Il18bp, Kif15, Grn, Ncapg, Elp5, Ldlr, Asns, Ttll4, Rwdd2a, Ctcf, Eif4e,
Themis, Urgcp, Zfp512b, H2ac15, Hprt1, Gm49510, Med14, Pop5, Aopep, Chm, Haus4, Slc47a1, Itga2, Enpp1, Ganab, Ubr2, Mppe1, Mapk1ip1, Fig4, Abhd4, Snw1, Nqo1, Junb, Fhip1a, Dennd10,
Tnfrsf23, Rbm5, Fam168a, Raf1, Hsd17b4, Tbp, Mup7, Dym, Yy1, Card11, Mtmr1, Sdhaf2, Nras, Ehd3, Rbm15b, Ubox5, Msr1, Cd101, Dcun1d4, Mup17, Lrrfip2, Ptges2, Rnf34, Aldh6a1, Ccni,
Perp, Dnmbp, Srek1, Ivd, Clk3, Pwwp2b, Gpam, Tomm6, Cacna1d, Lpar2, Stk3, Fcrl2, Pdcd2l, Efna2, Tefm, Zcchc2, Cd82, Sema5a, Tkt, H2-Aa, Wdtc1, Raph1, Pex1, Cgnl1, Tbc1d22b,
Sap30, Lrrc57, Klhl28, N4bp2l2, Bzw2, Col5a1, Wtap, Bcl2l1, Ap3m1, Nsmf, Dll1, Mtbp, Gls2, Tspan9, Dhodh, Diaph3, Egr2, Gbp2, Slc15a4, A2m, Coq5, Srgap3, Coq10b, Senp6, Tmed3,
Havcr2, Zfp654, Tgfbr3, Noc2l, Maged2, Fam219b, Bptf, Prmt9, Ep400, Wdhd1, Rdh11, Reln, Mfsd12, Trak2, Rbm8a, Slc25a46, Camk2g, Nacc2, Stag1, Lama5, E2f6, Prps2, Slc9a1, Prmt2ip, Slamf7,
Mrpl3, Kdm3a, Pecr, Nfxl1, Oip5, Sgcd, Prrc2c, Nrap, Eef1a1, Cast, Setd7, Ahr, Gtf3c1, Kif23, Yap1, Rab11fip2, Itgb2, Nop58, Xkr8, Rps6ka3, Rnf19a, Tex2, Psen2, Brix1, Coq6,
Slc10a7, Atp9b, St6gal1, Gprasp1, Slc19a2, Ecd, Tent5c, Decr2, Gm10521, Phc2, Wipi2, Firrm, Gbf1, Igf1r, Golph3l, Gripap1, Ncoa2, Mpeg1, Rrp1b, Gba2, Pura, Slirp, Dhx30, Galc, Ufl1,
Bdh1, Dnajc30, Agps, Kctd20, Crem, Bak1, Kif11, Rgs5, Wars2, Epb41l1, Atrn, Ddx10, Ddx17, Pnp2, Rars2, Ube2t, Nup133, Spry4, Kitl, Tspan3, Sdhb, Cd37, Actn1, Gm21983, Cd47,
Plekhg5, Bgn, Akr7a5, Kntc1, Hnrnpc, Dhrs1, Sar1a, Copb2, Pigc, Nicol1, Zfp629, Stk26, Abca1, Elovl5, Smarcc1, Rhbdd1, Dennd5a, Palld, Dmtn, Sec31a, B230219D22Rik, Cd200r1, Ryr2, Ift22, Tasl2

Targets supported by HITS-CLIP, Luciferase Reporter Assay, Western Blot, qCLASH, qPCR (1):
Ccne1

Targets supported by HITS-CLIP, Western Blot (1):
- Ccnd1 (cyclin D1)

Targets supported by HITS-CLIP, qCLASH (1046):
1700066M21Rik, 2310061I04Rik, 9530068E07Rik, Aaas, Aak1, Abcb8, Abcc4, Abcf1, Abcf2, Abl2, Abtb2, Acadm, Acap1, Acbd3, Acox1, Acsbg1, Actb, Actr10, Actr2, Acvr1b, Acvr2a, Adam10, Adcy1, Adm, Adss2,
Afg3l2, Agfg1, Ago1, Ago2, Ago3, Ahctf1, Ahcyl1, AI837181, Akap10, Akap9, Alg10, Amacr, Ammecr1, Anapc1, Anapc5, Ankfy1, Ankhd1, Ankrd10, Ankrd13b, Ankrd17, Ankrd28, Ankrd44, Anln, Anp32e, Ap2a1,
Ap2a2, Apmap, Apobec3, Arcn1, Arf4, Arhgap32, Arhgef12, Arhgef7, Arid2, Arid4a, Arid4b, Arid5b, Arih1, Arl2, Arl8a, Arl8b, Armc8, Arpc2, Arpc5, Arrdc3, Asb13, Asf1b, Atad2b, Atf4, Atg2b,
Atm, Atosa, Atp11c, Atp13a1, Atp1a1, Atp2a2, Atp5f1b, Atp5f1c, Atp6ap1, Atp6v0e, Atr, Atrx, Atxn1l, Atxn2, Atxn2l, Atxn3, Aurkaip1, Aurkb, B3galnt2, B4galt7, Bag2, Baz1a, Baz2a, Bcap29, Bcas2,
Bccip, Bcl2, Bcl2l11, Bcl2l2, Bcl7a, Bdp1, Bhlhe41, Bicd2, Bloc1s6, Bltp1, Bltp2, Bod1l, Bpnt2, Brca1, Brd7, Bri3bp, Brwd1, Btaf1, Btg2, Btla, Bub3, Bzw1, Caap1, Cacna2d1, Cacul1,
Cand1, Caprin1, Capza2, Carm1, Cbx4, Cbx6, Ccdc14, Ccdc6, Ccdc71l, Ccdc88a, Ccnc, Ccnf, Ccng1, Ccnj, Ccnt2, Ccny, Cct2, Cct3, Cct5, Cct6a, Cct8, Cd164, Cd69, Cd79b, Cdc25a,
Cdc27, Cdc34, Cdc5l, Cdc73, Cdca2, Cdk13, Cdk6, Cdk8, Cds2, Cecr2, Cep120, Cep97, Cfp, Chd1, Chd2, Chd4, Chic1, Cibar1, Cic, Cisd2, Clec2d, Clic4, Clint1, Clpx, Clspn,
Cltc, Cmip, Cmtm6, Cnih1, Cnppd1, Cntnap1, Cntrl, Cog1, Cog5, Col3a1, Copa, Copb1, Cope, Cops2, Cox15, Cpeb2, Cpeb4, Cpsf7, Cr1l, Creb3l2, Crebbp, Crebl2, Csnk1a1, Cstf3, Ctdnep1,
Ctr9, Ctsc, Ctso, Cul3, Cxcr4, Cybb, Cyp51, Dcaf12, Dcaf5, Dcaf7, Dcbld2, Dcp1a, Dcp2, Dcun1d1, Dcun1d5, Ddb1, Ddx19a, Ddx19b, Ddx20, Ddx3x, Ddx46, Ddx47, Ddx5, Ddx6, Dennd1b,
Depdc5, Derl1, Dgkd, Dhx16, Dhx36, Dhx37, Dhx8, Diablo, Diaph2, Dmxl1, Dmxl2, Dnaaf5, Dnaja2, Dnajc1, Dnajc3, Dnm1l, Dot1l, Dpagt1, Dph6, Dr1, Dtl, Dusp2, Dync1h1, Dynlt3, Dyrk2,
E2f3, Eaf1, Ech1, Ecpas, Edem1, Edrf1, Eef1b2, Eef2, Efr3a, Egfr, Egln2, Egr1, Ehmt1, Eif2b5, Eif2s2, Eif3a, Eif3c, Eif3f, Eif3l, Eif4b, Eif4e2, Eif4enif1, Eif4g2, Eif4h, Ell,
Eloa, Elovl6, Elp1, Eml4, Entpd7, Ep300, Epc1, Epg5, Eprs1, Erlin2, Ern1, Ero1a, Esrra, Etfb, Etfdh, Evi5, Exo1, Exoc4, Exoc5, Exoc8, Fads1, Fam120a, Fam193a, Fam32a, Fam76b,
Fam91a1, Fam98a, Fasn, Fbxl20, Fbxo21, Fbxo28, Fbxo3, Fbxw11, Fem1b, Fem1c, Fhip2a, Fhip2b, Fign, Fis1, Fkbpl, Fnbp1l, Fnbp4, Fnip1, Fubp3, Fuca1, Fxr2, Gabbr1, Gadd45a, Gadd45gip1, Gak,
Gan, Gars1, Gatd3a, Gatm, Gde1, Gdi2, Gemin5, Gga3, Gigyf1, Gk, Glud1, Gm45140, Gm45713, Gmfb, Gmps, Gna11, Gna13, Gnai3, Gnaq, Gnas, Gne, Gnl3, Gns, Golga1, Gon4l,
Gon7, Gopc, Gpatch8, Gphn, Gpi1, Grap, Grcc10, Grk2, Grk5, Gstp1, Gtf2a1, Gtf3c3, Gtpbp1, H13, H1f1, H1f3, H2bc18, Hacd3, Hapstr1, Hars1, Hbp1, Hcfc1, Hdgf, Heatr1, Hectd1,
Hectd4, Hells, Helz2, Herc6, Herpud1, Hif3a, Hipk2, Hira, Hivep1, Hjurp, Hmmr, Hnrnpdl, Hnrnpu, Hps3, Hps6, Hsd17b12, Hsp90ab1, Hspa13, Hspa4, Hspa5, Hspa9, Htt, Hus1, Hyou1, Ice1,
Idh3a, Ier2, Ier5, Ift172, Ighmbp2, Ikzf3, Immt, Inafm2, Ints4, Ints8, Ipo4, Ipo5, Ipo7, Ipo8, Ireb2, Irf4, Irgq, Irs2, Itgav, Itprid2, Iws1, Jarid2, Jazf1, Jmjd1c, Kat6a,
Kbtbd7, Kcnn4, Kdm2a, Kdm5b, Kdm5c, Kdm6a, Kdsr, Khdc4, Kif14, Kif5b, Klhl2, Klhl42, Klhl9, Kmt2b, Kmt2d, Knop1, Kpna3, Krr1, Krtcap2, Lage3, Larp4, Lars1, Lcorl, Limd1, Limk2,
Lims1, Llgl1, Lman2, Lmbr1l, Lmnb1, Lmtk2, Lnpep, Lrba, Lrch3, Lrig2, Lrp11, Lrpap1, Lrpprc, Lrrc41, Lrrc58, Ltb, Ltn1, Ly6a, Lztr1, Macf1, Maco1, Man1a, Man1a2, Man2a1, Map2k1,
Map3k1, Map3k3, Map3k7, Mapkapk2, Marchf6, Marchf9, Mcl1, Mcm2, Mcm5, Mcm6, Mcm7, Mcmbp, Mdh1, Mdn1, Med1, Med12, Med13, Med15, Med21, Med26, Mepce, Metap1, Mettl1, Mia3, Mib1,
Mink1, Mki67, Mkln1, Mkrn1, Mlec, Mllt6, Mmd, Mnt, Mob1b, Mob4, Mon2, Morc2a, Mov10, Mrpl20, Mrpl28, Mrpl32, Mrpl44, Msh6, Mtch2, Mtf1, Mtf2, Mthfd1, Mtmr14, Mtmr4, Mtmr6,
Mtor, Mtpn, Mtr, Mxd4, Mybl1, Mycbp2, Mynn, Myo1e, Myo5a, N4bp1, Naif1, Napsa, Narf, Nars2, Nasp, Nbas, Nbeal2, Ncapd2, Ncapg2, Ncaph, Ndc1, Ndfip2, Ndor1, Ndufa11, Necap1,
Necap2, Nedd4, Nek9, Nelfe, Nemf, Nf1, Nf2, Nfat5, Nfatc2ip, Nfatc3, Nfe2l1, Nhsl2, Nisch, Nktr, Noc4l, Nol8, Nom1, Nop10, Nop14, Nop2, Nop56, Nop9, Notch2, Nr1d2, Nrdc,
Nsd1, Nsf, Nt5dc3, Nuak2, Nucks1, Nufip2, Nup153, Nup155, Nup160, Nup188, Nup205, Nup210, Nup42, Nup85, Nusap1, Nvl, Ocrl, Ogt, Opa1, Orc3, Osbpl7, Osgin2, Otud4, Pa2g4, Pabpc1,
Pacs2, Pank3, Papola, Parp2, Pbx1, Pcbp1, Pcid2, Pcyt2, Pdcd6ip, Pde3b, Pdha1, Pdhb, Pdia3, Pdia4, Pdxk, Pdzd8, Pelp1, Pepd, Pfas, Pfkl, Pfkp, Pfn1, Phaf1, Phc3, Phf13,
Phf19, Phip, Phlpp2, Phtf1, Pias1, Pias4, Piezo1, Pigm, Pigt, Pik3ap1, Pim1, Pip4p1, Pisd, Pitpnm1, Pkn2, Plekha3, Plpp1, Plrg1, Pml, Pmpca, Pnn, Pnpla6, Pnpt1, Pofut1, Poldip2,
Pole, Polq, Polr2j, Polr2m, Pou2f1, Ppil1, Ppm1g, Ppme1, Ppp1ca, Ppp1cb, Ppp1r11, Ppp1r12a, Ppp1r12c, Ppp1r15b, Ppp2ca, Ppp2r1b, Ppp2r5d, Ppp3cb, Ppp4r3a, Ppp4r3b, Ppp6c, Pptc7, Prdx4, Preb, Prkaa1,
Prkar2a, Prkcb, Prkce, Prpf18, Prpf31, Prpf40a, Prpf4b, Prpf8, Prps1, Prr11, Prrc2a, Psip1, Psma3, Psma6, Psmb7, Psmc6, Psmd2, Ptar1, Ptch1, Pten, Ptpa, Ptpn6, Ptprc, Ptprcap, Purb,
Qars1, Qdpr, Qsox1, Rab10, Rab11fip1, Rab21, Rab22a, Rab3gap1, Rab3gap2, Rab43, Rab4b, Rabep1, Rabggtb, Rad51ap1, Rad51c, Ranbp2, Ranbp3, Ranbp6, Ranbp9, Rap1gds1, Rars1, Rasa1, Rasa2, Rbbp6, Rbbp7,
Rbfox2, Rbm14, Rbm26, Rbm27, Rbms1, Rce1, Rcor3, Rdh14, Reck, Relch, Reps1, Rest, Rev3l, Rfc1, Rgp1, Rhoq, Ric1, Rictor, Ripk2, Rnf10, Rnf138, Rnf139, Rnf157, Rnf167, Rnf213,
Rock2, Rpl10a, Rpl14, Rpl22, Rpl23a, Rpl7, Rplp0, Rplp1, Rpn1, Rps19bp1, Rps5, Rps8, Rpusd2, Rras2, Rrm1, Rrn3, Rsf1, Rtf1, Rtn3, Rtn4, Sbf2, Scaf4, Scarb2, Scd1, Scrib,
Sdad1, Sdc4, Sde2, Sdf2, Sdha, Sdhaf3, Sdhaf4, Sdhc, Sec16a, Sec24a, Sec24c, Sec63, Seh1l, Sel1l, Selenot, Sepsecs, Septin11, Serinc3, Sesn2, Setd1a, Setd1b, Setd2, Setdb1, Setx, Sf1,
Sf3b1, Sft2d1, Sft2d2, Sgpp1, Shprh, Sidt2, Ska2, Skil, Slc12a6, Slc16a6, Slc1a4, Slc1a5, Slc22a15, Slc25a11, Slc25a12, Slc25a17, Slc25a32, Slc25a36, Slc2a6, Slc33a1, Slc35a2, Slc35b4, Slc35d1, Slc38a12, Slc38a2,
Slc39a1, Slc3a2, Slc43a2, Slc44a1, Slc44a2, Slc4a3, Slc71a2, Slc72a1, Slf2, Slk, Slmap, Smarcal1, Smc3, Smg1, Smg7, Sms, Smurf1, Snrnp200, Snrnp40, Snx13, Snx2, Snx30, Snx8, Sos1, Sos2,
Sowahc, Sp1, Sp3, Sp4, Spag7, Sppl2a, Spr, Spred1, Spryd3, Sptlc2, Sqle, Srebf1, Srebf2, Srp14, Srp72, Srpk1, Srrm2, Srsf1, Ssh1, Stk35, Stk4, Strip1, Strn, Strn3, Stt3b,
Stxbp3, Sucla2, Suco, Supv3l1, Surf4, Suz12, Swap70, Synrg, Syvn1, Taf15, Taf1b, Taf5, Tap1, Tap2, Tbl2, Tcf25, Tcf4, Tcp1, Tdp2, Tef, Tes, Tgfbr1, Thap12, Thoc2, Tlk1,
Tm2d2, Tm9sf1, Tm9sf3, Tmco1, Tmem101, Tmem115, Tmem123, Tmem161a, Tmem161b, Tmem170b, Tmem184c, Tmem245, Tmem33, Tmem38b, Tmem39b, Tmem41a, Tmem87b, Tmf1, Tmx4, Tnfrsf10b, Tnks2, Tnpo1, Tnpo2, Tnpo3, Tnrc6a,
Top1, Top2a, Top2b, Tpp1, Tpp2, Tpr, Trappc13, Trappc8, Trim21, Trim35, Trim44, Trim56, Trip10, Trpm7, Trrap, Tsc2, Tsc22d2, Tspyl3, Tsr1, Ttc27, Ttc39b, Ttc7, Tuba1a, Tubb5, Txnip,
U2surp, Uba6, Ubac1, Ube2g2, Ube2h, Ube2j1, Ube2q1, Ube4a, Ube4b, Ubfd1, Ubp1, Ubqln4, Ubr3, Ubr5, Uhmk1, Uhrf2, Ulbp1, Unc93b1, Upf1, Uqcc1, Uqcrc1, Uso1, Usp15, Usp24, Usp31,
Usp34, Usp5, Vars1, Vat1, Vav2, Vcpip1, Vegfa, Vim, Vkorc1l1, Vps13a, Vps13b, Vps13c, Vps13d, Vps16, Vps37a, Vps4b, Vps51, Vps52, Wac, Wbp11, Wbp1l, Wdr26, Wdr3, Wdr36, Wdr4,
Wdr43, Wee1, Wsb1, Xpo6, Xrcc5, Yars1, Ybx1, Yipf4, Ylpm1, Ypel3, Yrdc, Ythdc1, Ywhae, Ywhag, Ywhah, Zbed6, Zbtb37, Zbtb39, Zc3h6, Zc3hc1, Zdhhc12, Zdhhc20, Zfp24, Zfp281, Zfp292,
Zfp318, Zfp36, Zfp367, Zfp36l2, Zfp398, Zfp568, Zfp598, Zfp622, Zfp655, Zfp687, Zfp809, Zfp871, Zfr, Zfyve26, Zmym1, Zmym4, Znrf2, Znrf3, Zswim8, Zyg11b, Zzef1

Targets supported by HITS-CLIP, qPCR (2):
- Ifng (interferon gamma)
- Rap2c (RAP2C, member of RAS oncogene family)

Targets supported by qCLASH (386):
2010315B03Rik 2510039O18Rik 6030458C11Rik 9130401M01Rik Abcc10 Abraxas1 Acad9 Acadl Acat2 Actg1 Ahcyl Aicda Ak3 Akt1s1 Alg1 Alyref Ankrd13c Ankrd39 Ankrd54 Anp32b Ap2m1 Aph1a Api5 Arl5a Armc5
Arnt Arrb2 Atg4b Atp5mc3 Atp5po Bbs1 BC035947 Bcat1 Bcdin3d Bin3 Bnip1 Bnip3l Btf3l4b Cacna1h Calr Camta2 Carmil2 Carnmt1 Ccdc137 Ccdc88b Ccnb1 Ccz1 Cd19 Cd24a Cd2ap
Cd40 Cd79a Cdc23 Cdc42bpb Cdipt Cdkn1b Cep95 Cfl1 Chka Chml Chrnb1 Chrnb2 Clca1 Clcn7 Clec2i Clpp Colgalt1 Cop1 Copz1 Coro1b Cramp1 Creg1 Cry2 Cs Ctdsp1
Ctsd Cwf19l2 Cyb5r1 Def6 Degs1 Dexi Dlg4 Dlst Dmac1 Dnajb12 Dnajb9 Dnajc18 Dnajc27 Dnajc4 Dph7 Dscc1 Dtnbp1 Dvl2 Edc4 Eef1g Ehbp1l1 Eif2b2 Eif2b4 Eif4a1 Eif4ebp1
Eif4ebp2 Eif6 Emc6 Eml5 Epc2 Eps15l1 Erh Ewsr1 Exosc7 Fancm Fcrla Fip1l1 Foxk1 Foxk2 Fsbp Fus Gapdh Gcc2 Git2 Gm20431 Gm42688 Gng5 Gnl3l Got1 Gpalpp1
Grk1 Grsf1 Gstt3 Gtpbp3 Gucy2g Gzf1 H2-DMb1 H2-Q5 H2-Q6 H2-T27 H2-T5 H2ac18 H2ac22 H2aj Hdac1 Hdac10 Hdac6 Hddc2 Hif1an Hint1 Hmga1b Hmga2 Hmgb2 Hnrnpa3 Hoxa11
Hoxb4 Hps4 Hsf1 Hspe1 Icmt Idnk Ifi30 Ifngr2 Ift38 Ift54 Il9r Ing3 Insig1 Insrr Irf9 Isoc1 Jmjd4 Jrk Kansl2 Kars1 Kat7 Kbtbd8 Kdelr1 Keap1 Kif20b
Klc4 Klhdc10 Kmt5a Lcmt1 Leap2 Leng8 Lman2l Lrrc47 Ltbp3 Luc7l3 Ly96 Mak16 Man2a2 Map1s Map3k4 Mast3 Med17 Med20 Med30 Mettl13 Mllt1 Mmachc Morf4l1 Mre11a Mrfap1
Mrpl51 Msh3 mt-Co1 mt-Co3 mt-Nd6 Mta1 Mtap Mtfr2 Mxd1 Mxra8 Mybl2 Myg1 Mzb1 Naa30 Nars1 Ncbp1 Ndufa10 Necab3 Nek2 Neo1 Nfkbil1 Ngrn Nkrf Nomo1 Nopchap1
Npc1l1 Npepl1 Nr0b1 Oas2 Olr1 Or10d5 Or5w19 Oxa1l Pars2 Pax5 Pcdhb21 Pde4a Phf10 Pin1 Pitpna Pla2g4f Pou2af1 Ppargc1b Ppcs Ppid Ppm1e Ppp1cc Ppp2r2d Prkar2b Prob1
Prorsd1 Prpf19 Psmb2 Psmc1 Psmd13 Psmd3 Ptges3 Ptpn23 Rab11fip3 Rab1b Rabggta Rack1 Ralgds Ran Rapgefl1 Rbck1 Rmdn3 Rnf168 Rpgr Rpl13 Rpl13a Rpl23 Rpl36-ps4 Rpl36a Rpl38
Rpl4 Rpl41 Rpl5 Rprd2 Rps11 Rps18-ps6 Rps25 Rps26 Rps27a Rps29 Rps4x Rps6 Rpsa Rtraf Rxrb Ryr3 Sap18 Scpep1 Sec61b Septin10 Sfxn5 Sh3pxd2a Shq1 Sin3b Slc24a3
Slc25a33 Slc25a5 Slc52a2 Slc60a1 Slc7a5 Slfn2 Smarca5 Smc1a Smc4 Smoc1 Snx4 Soat2 Spib Spire1 Spmap2 Srsf9 Ssrp1 Stimate Swsap1 Syap1 Tagap1 Tarbp2 Tas1r3 Tdg Tedc1
Terf1 Tfb2m Themis2 Tmed5 Tmem158 Tmem170 Tmem179b Tmem185b Tmem237 Tpgs2 Tpm3-rs7 Tpt1 Tram2 Trap1 Trappc10 Trdmt1 Trim45 Trir Trmt112 Trmt1l Tspan31 Tuba1c Tusc3 Txndc11 Tyms
U2af2 Uba52rt Ube2d3 Ube2n Ube2srt Uprt Urb1 Urb2 Usp32 Usp38 Vhl Vmn1r43 Vmn2r10 Vmn2r52 Vmn2r72 Washc2 Washc4 Wdr48 Wsb2 Yae1d1 Zc2hc1a Zc3h8 Zcchc8 Zdhhc8 Zfand2b
Zfp282 Zfp41 Zfp449 Zfp513 Zfp706 Zfp934 Zfp968 Zfp969 Zic5 Zmat1 Zswim4
